Organism: Homo sapiens
Source: Harmonizome dataset HMDB Metabolites of Enzymes
Set type: metabolite
Association: protein-metabolite associations by manual literature curation
Measurement: association by literature curation

Genes (34):
LIPF LPL PNPLA4 DGAT1 LIPA DGAT2 SLC27A1 CEL MGLL MOGAT1 MTTP CPT1A APOA5 APOC3 CPT1B LIPE CPT2 APOA1 PNLIPRP2 APOA4 LIPC APOE APOB LIPG PNPLA3
P4HB MOGAT2 CES1 CD36 CETP PLB1 PNLIPRP1 PNLIP MOGAT3

Gene set: TG(22:0/22:5(4Z,7Z,10Z,13Z,16Z)/22:5(4Z,7Z,10Z,13Z,16Z))
Link: http://www.hmdb.ca/metabolites/HMDB46823
